TG(18:2(9Z,12Z)/24:1(15Z)/22:5(7Z,10Z,13Z,16Z,19Z))
Homo sapiens, Harmonizome dataset HMDB Metabolites of Enzymes

Link: http://www.hmdb.ca/metabolites/HMDB52618
Set type: metabolite
Association: protein-metabolite associations by manual literature curation
Measurement: association by literature curation

Genes (34):
APOA1 APOA4 APOA5 APOB APOC3 APOE CD36 CEL CES1 CETP CPT1A CPT1B CPT2 DGAT1 DGAT2 LIPA LIPC LIPE LIPF LIPG LPL MGLL MOGAT1 MOGAT2 MOGAT3
MTTP P4HB PLB1 PNLIP PNLIPRP1 PNLIPRP2 PNPLA3 PNPLA4 SLC27A1
